Set: positive regulation of cytoplasmic transport (GO:1903651)
Species: Caenorhabditis elegans
Database: WormEnrichr library GO Biological Process 2018
Set type: genes annotated to a Gene Ontology biological process

Genes (15):
bec-1, cdk-5, dhc-1, eipr-1, rab-7, rund-1, sand-1, sorf-1, sorf-2, tbc-2, unc-108, vps-50, vps-51, vps-52, vps-53
